# regulation of cholesterol import

Organism: Homo sapiens
Source: Gene Ontology annotations
Aspect: biological process
Evidence codes: IMP mutant phenotype

Any process that modulates the rate, frequency or extent of cholesterol import. Cholesterol import is the directed movement of cholesterol into a cell or organelle.

Genes annotated directly (1):
- LAMTOR1 (late endosomal/lysosomal adaptor, MAPK and MTOR activator 1): involved in, IMP PMID:20544018

Further genes annotated to more specific terms (5):
ADIPOQ APOA2 APOC3 MPO PLA2G2A

Identifier: GO:0060620
Parent terms: is a regulation of cholesterol transport
Regulates: regulates cholesterol import
Child terms with annotated genes: negative regulation of cholesterol import (3); positive regulation of cholesterol import (2)
